Organism: Rattus norvegicus
Source: Alliance of Genome Resources disease annotations
Evidence codes: IAGP association of genotype and phenotype; IDA direct assay; IEA electronic annotation

Associated genes (27):
- Arid1a (AT-rich interaction domain 1A): marker via orthology, IEA based on ARID1A (Hsa)
- Bap1 (BRCA1 associated deubiquitinase 1): marker via orthology, IEA based on BAP1 (Hsa)
- Becn1 (beclin 1): marker via orthology, IEA based on BECN1 (Hsa)
- Braf (B-Raf proto-oncogene, serine/threonine kinase): implicated, IAGP PMID:24139215 | implicated via orthology, IEA based on BRAF (Hsa)
- Fas (Fas cell surface death receptor): marker via orthology, IEA based on FAS (Hsa)
- Faslg (Fas ligand): marker via orthology, IEA based on FASLG (Hsa)
- Foxp3 (forkhead box P3): implicated, IDA PMID:24291052
- Fut1 (fucosyltransferase 1): marker via orthology, IEA based on FUT1 (Hsa)
- Fut2 (fucosyltransferase 2): marker via orthology, IEA based on FUT2 (Hsa)
- Hsp90aa1 (heat shock protein 90 alpha family class A member 1): marker via orthology, IEA based on HSP90AA1 (Hsa)
- Hsp90ab1 (heat shock protein 90 alpha family class B member 1): marker via orthology, IEA based on HSP90AB1 (Hsa)
- Idh1 (isocitrate dehydrogenase (NADP(+)) 1): implicated via orthology, IEA based on IDH1 (Hsa)
- Idh2 (isocitrate dehydrogenase (NADP(+)) 2): implicated via orthology, IEA based on IDH2 (Hsa)
- Kras (KRAS proto-oncogene, GTPase): implicated via orthology, IEA based on Kras (Mmu); IEA based on KRAS (Hsa)
- Lcn2 (lipocalin 2): implicated, IDA PMID:24939880 | marker via orthology, IEA based on LCN2 (Hsa)
- Lrp1b (LDL receptor related protein 1B): implicated via orthology, IEA based on LRP1B (Hsa)
- Mir152 (microRNA 152): marker via orthology, IEA based on MIR152 (Hsa)
- Mir200b (microRNA 200b): marker via orthology, IEA based on MIR200B (Hsa)
- Mir21 (microRNA 21): marker via orthology, IEA based on MIR21 (Hsa)
- Mir221 (microRNA 221): marker via orthology, IEA based on MIR221 (Hsa)
- Pbrm1 (polybromo 1): marker via orthology, IEA based on PBRM1 (Hsa)
- Pten (phosphatase and tensin homolog): marker via orthology, IEA based on PTEN (Hsa)
- Rnf43 (ring finger protein 43): marker via orthology, IEA based on RNF43 (Hsa)
- Runx1 (RUNX family transcription factor 1): marker via orthology, IEA based on RUNX1 (Hsa)
- Smad4 (SMAD family member 4): marker via orthology, IEA based on SMAD4 (Hsa)
- Tep1 (telomerase associated protein 1): marker via orthology, IEA based on TEP1 (Hsa)
- Terc (telomerase RNA component): marker via orthology, IEA based on TERC (Hsa)

Further genes annotated to more specific terms (3):
Prex2, Kmt2c, Gata6

Disease: intrahepatic cholangiocarcinoma
A cholangiocarcinoma that arises from the intrahepatic bile duct epithelium in any site of the intrahepatic biliary tree.
Identifier: DOID:4928
Synonyms: intrahepatic bile duct carcinoma; peripheral cholangiocarcinoma
Parent terms: is a cholangiocarcinoma
Child terms with annotated genes: Klatskin's tumor (5)
